Organism: Rattus norvegicus
Source: Gene Ontology annotations
Aspect: molecular function
Evidence codes: IEA electronic annotation; ISO sequence orthology

Genes annotated directly (1):
- Dolpp1: enables, IEA; ISO

GO term: dolichyldiphosphatase activity
Catalysis of the reaction: a di-trans,poly-cis-dolichyl diphosphate + H2O = a di-trans,poly-cis-dolichyl phosphate + phosphate + H+.
Identifier: GO:0047874
Parent terms: is a polyprenyl diphosphate phosphatase activity
